GO term: maintenance of mitotic sister chromatid cohesion
Species: Saccharomyces cerevisiae S288C
Database: Gene Ontology annotations
Description: The process in which the association between sister chromatids of a replicated chromosome is maintained as chromosomes condense, attach to the spindle in a bipolar orientation, and congress to the metaphase plate during a mitotic cell cycle.
Identifier: GO:0034088
Parent terms: is a maintenance of sister chromatid cohesion; part of mitotic sister chromatid cohesion
Aspect: biological process
Evidence codes: IBA biological aspect of ancestor

Genes annotated directly (1):
- DCC1 (Dcc1p): involved in, IBA
